Organism: Homo sapiens
Source: Harmonizome dataset COMPARTMENTS Text-mining Protein Localization Evidence Scores
Set type: cellular component
Association: protein-cellular component associations from automated text-mining of biomedical literature
Measurement: association by text-mining

Genes (72):
CNTNAP1, OPALIN, MAG, UGT8, GAL3ST1, SBF2, NFASC, PRX, MARCHF7, ARHGEF10, TDP1, MTMR2, GDAP1, DACT2, MBP, CNP, RAI1, GJC2, CLDN19, GALC, AKAP13, SETX, DHH, SLC12A6, APTX,
SYCP3, CNTN6, KCNA2, NTN1, MAGI2, LITAF, SMC1B, MAL, JAM3, SCN8A, PTPRB, STAG2, MPDZ, SPTBN4, GJB1, SMC1A, SEPTIN11, CAMP, CELF1, PATJ, MARVELD2, KIF1B, EPB41L2, CD200, SEPTIN6,
SDC3, B3GAT1, EGR2, NDRG1, PTPRZ1, HSPB8, SOX10, HNRNPDL, HSPB1, HNRNPC, UGCG, MPZ, HMGB2, HLA-DMA, BBOX1, TOP1, SMC3, RAD21, TJP2, NRG1, KRT1, NEFL

Gene set: lateral loop
Non-compact myelin located adjacent to the nodes of Ranvier in a myelin segment. These non-compact regions include cytoplasm from the cell responsible for synthesizing the myelin. Lateral loops are found in the paranodal region adjacent to the nodes of Ranvier, while Schmidt-Lantermann clefts are analogous structures found within the compact myelin internode. (Gene Ontology, GO_0043219)
